GO term: cadmium ion transmembrane transporter activity
Species: Caenorhabditis elegans
Database: Gene Ontology annotations
Description: Enables the transfer of cadmium (Cd) ions from one side of a membrane to the other.
Identifier: GO:0015086
Parent terms: is a transition metal ion transmembrane transporter activity
Aspect: molecular function
Evidence codes: IDA direct assay

Genes annotated directly (1):
- hmt-1 (Heavy metal tolerance factor 1): enables, IDA PMID:15840570
